# tail development variant

Organism: Caenorhabditis elegans
Source: WormBase phenotype annotations

Any variation in the process whose specific outcome is the progression of the tail over time, from its formation to the mature structure, compared to control. The tail includes the posterior region that spans from the rectum to the end.

Genes whose perturbation gives this phenotype (6):
- lin-41 (Protein lin-41): (allele) WBPaper00031953
- egl-38 (Paired box protein 5 homolog): (allele) WB:WBVar00089608
- fli-1 (Protein flightless-1 homolog): (RNAi) WBPaper00030927
- lin-15A (Protein lin-15A): (allele) WB:WBVar00089409
- dmd-3 (Doublesex- and mab-3-related transcription factor dmd-3): (allele) WBPaper00031953
- lin-15B (Protein lin-15B): (allele) WB:WBVar00089409

Further genes annotated to more specific terms (40):
- lep-2 (E3 ubiquitin-protein ligase makorin)
- vab-10 (Calponin-homology (CH) domain-containing protein;GAR domain-containing protein;Microtubule-actin cross-linking factor 1;Nesprin-1;Spectrin beta chain)
- kal-1 (WAP-type 'four-disulfide core)
- mel-25
- vab-8 (Kinesin-like protein vab-8)
- ptr-23 (SSD domain-containing protein)
- ptr-4 (SSD domain-containing protein)
- ptr-1 (SSD domain-containing protein)
- grd-1 (Ground-like domain-containing protein)
- vab-3 (Paired box protein 6 homolog)
- lin-44 (Abnormal cell lineage protein 44)
- wrt-4 (Warthog protein 4 N-product)
- ptr-2 (SSD domain-containing protein)
- ptr-18 (Patched-related protein 18)
- W10C8.17 (ncRNA)
- srd-16 (G-protein coupled receptors family 1 profile domain-containing protein)
- pal-2
- qua-1 (Protein qua-1)
- uba-1 (E1 ubiquitin-activating enzyme)
- grd-2 (Ground-like domain-containing protein)
- sem-4 (Spalt-like protein sem-4)
- unc-61 (Septin;Septin-type G domain-containing protein)
- grd-8 (Ground-like domain-containing protein)
- sur-2 (Mediator of RNA polymerase II transcription subunit 23)
- lin-12 (lin-12/Notch intracellular domain)
- grd-9 (Ground-like domain-containing protein)
- lin-49 (Protein lin-49)
- let-7 (ncRNA)
- egl-5 (Homeobox protein egl-5)
- mab-9 (T-box protein 12)
- lin-48 (Transcription factor ovo-like homolog lin-48)
- pop-1 (Protein pop-1)
- lin-59 (putative histone-lysine N-methyltransferase lin-59)
- lin-17 (Frizzled-4)
- let-765 (Protein strawberry notch homolog)
- bli-5 (Kunitz-type protein bli-5)
- mab-17
- ptr-20 (SSD domain-containing protein)
- wrt-1 (Warthog protein 1 N-product)
- cod-10

Identifier: WBPhenotype:0000805
Parent terms: is a body region development variant; is a organism segment development variant
Child terms with annotated genes: male tail development variant (45)
